# IRX5 (iroquois homeobox 5)

Organism: Homo sapiens
Source: ChEA3 tissue library, cervix
Content: genes co-expressed with the factor in samples of this tissue

Co-expressed genes (300):
IRX3, STXBP1, MAPK4, POLRMTP1, DISP1, PDXP, SLC25A1, MRPS34, ADGRB2, PGM1, AF277315.13, ACO2, GEMIN8P4, LRFN1, NAA10, DRD4, MCAT, FBXL14, TAC3, SSBP3, PIK3R2, DLX2, WBP2, TLE2, DLX3,
BPIFA2, CBX4, RP5-1052I5.2, LAMA1, NHERF1, PRR7, HPD, CCDC107, ALKBH7, MMP15, ATP6V0C, ERG, ELOVL3, TRAF7, CDKN2A, CXXC5, ZIC2, RTN4R, IGHVII-44-2, DLX1, FOXO6, SLC25A23, FAM174C, MIF, TTLL12,
SNCG, RPRM, BPIFB4, RTN4RL1, SYT7, RAB5C, CBX8, NKX2-1, REEP6, HCN2, G6PD, ZNF628, ENTREP3, TLX3, TESC, SBK2, BSG, ROGDI, SOX18, LAGE3, USP5, PEMT, EFNA2, MLF2, CLPTM1,
IDH3G, ISL2, RP11-80H5.5, TESK1, PAGE1, POLR2L, PLPPR2, SNRNP25, CTU1, CDR2L, USF2, AC112497.1, SDF2L1, PRTN3, FSCN1, NPTX1, ISM1, NICOL1, HEY2, CTXN1, RP11-419C19.3, ZNF296, TMEM160, DUSP16, RP11-313M3.1,
AP2S1, SLC7A5, INPP5J, AMH, MRPL41, NENF, CCER2, SLC25A22, NLGN4X, PNKD, S1PR5, CD70, GAMT, FYN, AC129492.1, FAM171A2, RP11-886H22.1, MNX1, PALMD, UNK, ECHDC3, DNMT3B, C6orf136, AL034550.1, GIP,
ADAMTSL5, PRRX2, AKT1S1, WNT6, SOX12, DLX4, TSR3, NR2F6, NIPSNAP1, TLE5, SELENOO, NHLH1, SCYL1, EMC6, OTX1, SIX2, PVRIG2P, VKORC1, NRGN, USP2, LRRC26, RTN4RL2, ANXA11, MPV17L2, DNAJC6,
SGCA, EVI5L, RP11-342M3.2, DDX54, GET3, FAM234A, HSPB7, RBPMS2, RS1, BCL9, CSAG4, GJD3, CTAG2, NXPH4, PTMS, CXXC1, LMAN2, CKB, CCNO, GPS1, IGSF8, SDF4, BARX1, CAMK2N2, CBFA2T3,
RHOV, TEAD4, NAA38, FGFRL1, RP1-169K13.3, NKX2-8, BORCS6, RTN2, NPY4R, ERF, CEBPA, HOXC13, UBE2M, MRPL34, PDF, METTL26, TRIP10, GRINA, NPR1, RARG, HOXD11, CPLX1, DNMT3L, RNASEK, SNAPC2,
CASKIN2, NDUFB10, POLDIP3, JAK1, MYL11, ITPKA, GPR50, GNAS, ADAT3, DDA1, DCXR, NSDHL, RP11-216L13.17, ECH1, TSPAN12, MPND, CALR, BIN1, GADD45GIP1, IRF2BP1, RP5-1061H20.3, GCAT, CSAG1, CYB5R3, DPM3,
ATN1, SMPX, PGP, POR, IQSEC2, CH507-9B2.2, AKR1B1, GAS2L2, ENDOG, VTN, CD320, GIPC3, SAP25, FBXL15, HHIPL2, HOXC6, CYCSP6, PTBP1, C19orf53, BOD1P1, SLC25A39, KREMEN2, SNTA1, RP11-555K2.2, GNG13,
CLPP, STBD1, MRPL4, MAP2K7, ENTPD2, CBX2, MRPL23, OTOF, TUFM, ATP5MF, TFAP2A, ABHD6, RPS15, RNF126, ADM5, CCDC102A, CCDC116, MAGEA12, MRPL54, RPL36, CHCHD10, GALR3, P2RY11, ETV2, TRABD,
STRN4, BCOR, ANKRD13B, EXOSC4, PASD1, NME4, MRPL38, FBXL16, RHBDL1, SH3GL1P3, SYCE3, PWP2, IMPDH1, ZGLP1, FAM222A, POMGNT2, HRCT1, FZD2, KLHDC3, GUK1, PAFAH1B3, CTSZ, EPHX1, FAM222B, LY6E
